G3BP2
Homo sapiens, Enrichr library BioPlex 2017

Set type: proteins that physically interact with the named protein or belong to its complex
Resource: http://bioplex.hms.harvard.edu/

Genes (10):
NUFIP2, NUP214, G3BP1, TRIM25, ATXN2L, KLHDC3, POM121, USP10, NUP88, NUP153
